Transcription factor: ZNF41 (zinc finger protein 41)
Species: Homo sapiens
Database: ChEA3 tissue library, lung
Content: genes co-expressed with the factor in samples of this tissue

Co-expressed genes (300):
SMARCAD1, LTN1, XPO4, RAB3GAP2, RANBP2, YTHDC2, CHD8, NEDD1, LNPEP, UBR3, PGGT1B, ZNF678, ZNF510, STAG1, SETX, RIF1, AKAP11, APC, UHMK1, ZNF782, MED14, MED13, SLF2, TASOR2, RALGAPB,
DMXL1, ZNF75D, ERBIN, ERCC6L2, CEP350, ZNF107, RABEP1, NUP133, RLIM, MTR, BTAF1, CHIC1, ZNF354C, SCAF8, SKIC3, GTF2A1, HEATR1, ANKRD17, ZMYM4, EDEM3, U2SURP, TOP2B, CHM, CREB1, TMX4,
TRAPPC11, BCLAF1, ZNF680, ATG2B, LAMC1, AGGF1, RASA1, KIDINS220, CNOT1, BDP1, GABPA, RBM27, MIER3, NSD1, ARHGAP12, PRR14L, MYSM1, ZNF81, ARFGEF2, UBA6, WDR11, USP9X, ETAA1, DICER1, TPR,
BRWD3, ZNF254, SRBD1, PIGN, AP5M1, ZBED6, CHD9, TRIP12, SYNJ1, NUFIP2, RPL7P57, NCOA2, LRRC40, RPS6KC1, BIVM-ERCC5, SMC5, HNRNPU, ASH1L, USP24, MTX3, ATRX, CARNMT1, SMARCA5, TASOR, RBAK,
ZBTB1, PDS5A, RAPGEF6, HUWE1, ASXL2, RBM12, HELZ, LCORL, PIKFYVE, RP11-75A9.3, GTF3C3, ELP1, ZNF248, PHF3, DMTF1, TRIP11, ZBTB41, CACNA2D3, ZSCAN32, FBXO38, PRKAA1, WASHC4, CUL5, UBE3A, RP11-40G16.1,
RP11-3K24.3, ARL5A, ZNF407, AFF4, UBR1, ZC3H11A, MGA, ATP11C, SP3, SETD2, LRBA, GEMIN5, INTS2, LYSMD3, SPECC1L, ECPAS, MBNL1, SLC2A13, SF3B1, CLOCK, WRN, ZZZ3, ARHGAP21, SOCS4, ZNF451,
TRMT13, POLR2B, RRN3, CPNE3, MED23, ADAR, RIC1, WAPL, MSH3, OSBPL8, DNAJC13, RAB11FIP2, ZMYM1, APPL1, USP32, WDR36, CAMSAP2, TAS2R64P, CDH11, NIN, ANKRD50, RNF169, NUP205, OGT, RAPH1,
MTNAP1, ZHX1, FAR1, ZNF845, KLHL12, POC5, TRUB1, EIF2S3, RANBP6, SLK, VCPIP1, TMEM131L, BLTP1, ZNF460, PIK3C2A, GCFC2, POLA1, PARP4, EFCAB7, CHD6, ZNF182, ARFGEF1, RP11-420K10.1, OPA1, ALKBH8,
LARP4, ANAPC1, HMGB1P47, EEA1, PPP4R3B, MDN1, ZNF644, FAM13B, BIRC6, SNX13, SPAG9, ALMS1, BLTP2, BICRAL, MATR3, C2CD5, DIAPH2, CRYBG3, CDC42BPA, ICE1, FBXO28, DDX3X, CLTC, TENT2, NCBP1,
HEATR6, WDR44, THOC2, ANKIB1, HP1BP3, RP11-206F17.2, SCYL2, AHCTF1, SOS1, CMTR2, SMAD5, EXOC1, GALC, AL109923.1, PDIK1L, USO1, UFL1, HLTF, PDS5B, CDK13, SLC25A46, BAZ1B, ATAD1, KDM6A, MTM1,
TRAPPC8, AP1G1, MIB1, DDX6, SLC30A9, RP11-863K10.4, RB1CC1, USP34, ZNF33A, ELK4, WDFY3, FAM199X, TBC1D5, MYCBP2, CEP120, DNAJB14, PPP1R12A, SERPINE2, SPIN3, JRKL, GOLGA4, RP11-5N19.3, PCNX1, MKLN1, ZBTB33,
RPRD1A, C10orf88, ZFP90, DPP8, PKN2, NOTCH2, CAPRIN1, RBM12B, GNPDA2, MTREX, KMT2C, EIF4B, GSG1L2, ITCH, FAM185BP, MON2, FUBP1, ZNF436, UBE4A, ZNF202, RP11-210N13.1, ATE1, RP11-274B21.1, NUP50, ZNF112
